Disease: Cannabis Dependence
Species: Homo sapiens
Database: DisGeNET, curated associations
UMLS: C0006870
Class: Mental or Behavioral Dysfunction

Associated genes (17):
- CNR1 (cannabinoid receptor 1): score 0.37; CTD; 1 papers
- FAAH (fatty acid amide hydrolase): score 0.35; PSYGENET; 1 papers
- DRD2 (dopamine receptor D2): score 0.32; PSYGENET; 2 papers
- GABRA2 (gamma-aminobutyric acid type A receptor subunit alpha2): score 0.32; PSYGENET; 1 papers
- PENK (proenkephalin): score 0.32; PSYGENET; 1 papers
- ABCB1 (ATP binding cassette subfamily B member 1): score 0.32; CTD; 1 papers
- ADRA1A (adrenoceptor alpha 1A): score 0.31; PSYGENET; 1 papers
- HCRT (hypocretin neuropeptide precursor): score 0.31; PSYGENET; 1 papers
- NRG1 (neuregulin 1): score 0.31; PSYGENET; 1 papers
- AKT1 (AKT serine/threonine kinase 1): score 0.30; CTD; 1 papers
- CALM1 (calmodulin 1): score 0.30; CTD; 1 papers
- CALM2 (calmodulin 2): score 0.30; CTD; 1 papers
- CAMK2B (calcium/calmodulin dependent protein kinase II beta): score 0.30; CTD; 1 papers
- SCARB1 (scavenger receptor class B member 1): score 0.30; CTD; 1 papers
- FDFT1 (farnesyl-diphosphate farnesyltransferase 1): score 0.30; CTD; 1 papers
- APOL2 (apolipoprotein L2): score 0.30; CTD; 1 papers
- GCC1 (GRIP and coiled-coil domain containing 1): score 0.30; CTD; 1 papers
